BMP2
Homo sapiens, miEAA, TransmiR Transcription factors precursor

microRNAs (2):
- hsa-mir-24-1
- hsa-mir-31
